Organism: Homo sapiens
Source: KEA3, ARCHS4.coexp library
Content: genes co-expressed with the kinase across public RNA-seq samples

Co-expressed genes (300):
ABCA2, ABHD8, ABLIM2, ABR, ACAP3, ACSL6, ADAM11, ADCY1, ADGRB1, ADGRB2, ADGRL1, AGAP2, AK5, ANKRD24, APBA1, APBB1, APLP1, AQP4, ARHGDIG, ARHGEF25, ARHGEF4, ARNT2, ASPNAT, ATP13A2, ATP1A2,
ATP1A3, ATP1B2, ATP2B2, ATP2B3, ATP6V0A1, ATP6V0E2, ATP9A, B3GAT1, B4GAT1, BRSK1, BRSK2, BSN, CA11, CABP1, CACNG3, CACNG7, CADM2, CADM3, CALM1, CALM3, CALY, CAMK1D, CAMK2A, CAMK2B, CAMK2N1,
CAMKK1, CAMKK2, CAMTA2, CARNS1, CASKIN1, CBX7, CD99L2, CDK5R2, CEND1, CERS1, CHD5, CHN1, CHRM1, CHST1, CLCN4, CLIP3, CLSTN1, CLSTN3, CNTNAP1, CPLX1, CPLX2, CPNE6, CREG2, CRTC1, CTNND2,
DDN, DGKZ, DIRAS1, DIRAS2, DLG4, DLGAP1, DMTN, DNAJB2, DNAJC6, DNM1, DOCK3, DUSP8, EEF1A2, ENHO, EPB41L1, FAIM2, FAM131B, FAM163B, FAM168A, FAM219A, FBXL16, FBXO2, FBXO41, FBXO44, FRMPD4,
GABBR1, GABBR2, GABRD, GALNT9, GAS7, GDI1, GNAO1, GOLGA7B, GPR162, GPRC5B, GRIN1, GRIN2A, GRIN2C, HAPLN4, HCN2, HPCAL4, HSPA12A, IDS, IGSF8, IL17D, IQSEC1, IQSEC2, IQSEC3, ITPK1, JPH3,
JPH4, KBTBD11, KCNA1, KCNA2, KCNAB2, KCNC1, KCNC3, KCNH3, KCNJ4, KCNJ9, KCNQ2, KCNQ5, KCNS1, KCNT1, KCTD2, KIAA0513, KIF1A, KIF1B, KIF3C, KIF5A, KIFC2, KLC2, KNDC1, LGI3, LMTK1,
LMTK3, LRRC4B, LYNX1, MAP1A, MAP3K10, MAPK8IP1, MAPK8IP2, MAPK8IP3, MAPRE3, MAPT, MBP, MGAT5B, MOBP, MPPED1, MTSS2, MTURN, NACC2, NAP1L2, NAPB, NCDN, NCS1, NDRG2, NDRG4, NEURL1, NGEF,
NMNAT2, NPTX1, NPTXR, NRGN, NRXN2, NXPH3, NYAP1, OLFM1, OPCML, PACSIN1, PALM, PANX2, PAQR6, PDE2A, PDXP, PDZD4, PHF24, PHYHIP, PI4KA, PIANP, PINK1, PIP4K2B, PIP5K1C, PITPNM3, PKD1,
PLEKHB1, PNCK, PNMA3, PNMA8B, PPFIA3, PPFIA4, PPP1R9B, PPP2R2C, PPP2R5B, PPP3CB, PPP3R1, PREPL, PRKAR1B, PRKCB, PRKCG, PRKCZ, PRRT1, PRRT2, PSD, PSD3, RAB11FIP4, RAB3A, RAB6B, RAP1GAP, RAPGEF4,
RASGRF1, RBFOX1, RBFOX3, RCAN2, REEP2, RGS11, RIMS3, RNF112, RPH3A, RTN3, RUNDC3A, SCAMP5, SCN1B, SCN2B, SCN4B, SEPTIN3, SEPTIN4, SEPTIN5, SH3GL2, SHC3, SHISA4, SLC12A5, SLC17A7, SLC22A17, SLC25A23,
SLC6A17, SLC8A2, SMIM10L2A, SNAP25, SNAP91, SNCB, SNPH, SPARCL1, SPOCK2, SPTAN1, SPTBN2, SPTBN4, SRCIN1, STMN3, STX1A, STX1B, STXBP1, SULT4A1, SV2A, SV2B, SYN1, SYN2, SYNGR1, SYNPO, SYP,
SYT11, SYT7, TAFA5, TCEAL6, TEF, THRA, TLE5, TMEM130, TMEM151A, TMEM151B, TMEM59L, TMOD2, TNK2, TOLLIP, TOM1L2, TPPP, TTBK1, TUBB4A, UNC13A, UNC5A, VAMP2, VSNL1, ZBTB18, ZER1, ZNF365

Kinase: CAMK2G (calcium/calmodulin dependent protein kinase II gamma)
